Organism: Homo sapiens
Source: miEAA, GO Annotations indirect mature

microRNAs (61):
hsa-let-7e-5p, hsa-miR-1270, hsa-miR-1273h-5p, hsa-miR-1278, hsa-miR-136-5p, hsa-miR-139-3p, hsa-miR-142-5p, hsa-miR-144-3p, hsa-miR-148b-3p, hsa-miR-149-3p, hsa-miR-186-5p, hsa-miR-188-5p, hsa-miR-193b-3p, hsa-miR-200c-5p, hsa-miR-20a-5p, hsa-miR-219a-2-3p, hsa-miR-219b-3p, hsa-miR-30b-3p, hsa-miR-30c-1-3p, hsa-miR-30c-2-3p, hsa-miR-3150a-5p, hsa-miR-3150b-3p, hsa-miR-3150b-5p, hsa-miR-340-5p, hsa-miR-3664-5p,
hsa-miR-3689a-3p, hsa-miR-3689b-3p, hsa-miR-3689c, hsa-miR-425-5p, hsa-miR-4454, hsa-miR-4524a-3p, hsa-miR-4531, hsa-miR-4645-3p, hsa-miR-4714-5p, hsa-miR-4728-5p, hsa-miR-4784, hsa-miR-514a-5p, hsa-miR-518a-3p, hsa-miR-518b, hsa-miR-518c-3p, hsa-miR-518d-3p, hsa-miR-518f-3p, hsa-miR-550a-3p, hsa-miR-550b-3p, hsa-miR-5590-3p, hsa-miR-615-3p, hsa-miR-620, hsa-miR-6729-3p, hsa-miR-6779-5p, hsa-miR-6780a-5p,
hsa-miR-6785-5p, hsa-miR-6788-5p, hsa-miR-6799-5p, hsa-miR-6866-3p, hsa-miR-6883-5p, hsa-miR-7106-5p, hsa-miR-744-5p, hsa-miR-765, hsa-miR-877-3p, hsa-miR-887-5p, hsa-miR-92b-3p

microRNA set: exon-exon junction subcomplex mago-y14 (GO:1990501)
